Kinase: PINK1 (PTEN induced kinase 1)
Species: Homo sapiens
Database: KEA3, STRING.bind library
Content: physical partners from STRING

Interacting proteins (22):
DENR TRAP1 SAMM50 TOLLIP SARM1 TP53INP1 BAG5 PARL SIRT3 PRKN SLC8B1 BECN1 SNCAIP HSPA9 RTL10 TOMM22 LETM1 PGAM5 HSP90AA1 RHOT1 PARK7 HTRA2
